# KCTD7

Organism: Homo sapiens
Source: miEAA, miRTarBase mature

microRNAs (14):
- hsa-miR-1295b-5p
- hsa-miR-17-5p
- hsa-miR-1912-3p
- hsa-miR-3130-5p
- hsa-miR-320a-3p
- hsa-miR-4287
- hsa-miR-4469
- hsa-miR-4482-5p
- hsa-miR-4685-3p
- hsa-miR-548c-3p
- hsa-miR-5591-3p
- hsa-miR-6867-3p
- hsa-miR-7113-3p
- hsa-miR-92a-3p
